# regulation of organ growth (GO:0046620)

Organism: Homo sapiens
Source: miEAA, GO Annotations indirect mature

microRNAs (62):
- hsa-miR-181b-5p
- hsa-miR-5581-5p
- hsa-miR-1976
- hsa-miR-4257
- hsa-miR-373-3p
- hsa-miR-545-5p
- hsa-miR-548ai
- hsa-miR-107
- hsa-miR-3691-3p
- hsa-miR-25-3p
- hsa-miR-510-3p
- hsa-miR-6747-3p
- hsa-miR-122-3p
- hsa-miR-6847-5p
- hsa-miR-93-5p
- hsa-miR-223-3p
- hsa-miR-570-5p
- hsa-miR-206
- hsa-miR-759
- hsa-miR-6733-5p
- hsa-miR-377-3p
- hsa-miR-548m
- hsa-miR-1178-5p
- hsa-miR-3605-3p
- hsa-miR-4789-5p
- hsa-miR-21-5p
- hsa-miR-5697
- hsa-miR-6739-5p
- hsa-miR-3614-3p
- hsa-miR-223-5p
- hsa-miR-6801-5p
- hsa-miR-6867-5p
- hsa-miR-3153
- hsa-miR-215-3p
- hsa-miR-4297
- hsa-miR-183-5p
- hsa-miR-202-3p
- hsa-miR-31-5p
- hsa-miR-16-5p
- hsa-miR-562
- hsa-miR-181c-5p
- hsa-miR-1256
- hsa-miR-197-3p
- hsa-miR-4697-3p
- hsa-miR-103a-3p
- hsa-miR-4668-5p
- hsa-miR-3659
- hsa-miR-335-5p
- hsa-miR-802
- hsa-miR-372-3p
- hsa-miR-548ag
- hsa-miR-574-5p
- hsa-miR-6727-3p
- hsa-miR-4279
- hsa-miR-494-3p
- hsa-miR-6773-3p
- hsa-miR-378a-3p
- hsa-miR-135b-3p
- hsa-miR-548ba
- hsa-miR-4722-3p
- hsa-miR-1182
- hsa-miR-4468
